# positive regulation of microglial cell activation

Organism: Macaca mulatta
Source: Gene Ontology annotations
Aspect: biological process
Evidence codes: IBA biological aspect of ancestor; IEA electronic annotation

Any process that activates or increases the frequency, rate or extent of microglial cell activation.

Genes annotated directly (4):
- TREM2 (triggering receptor expressed on myeloid cells 2): involved in, IEA; IBA
- STAP1 (signal transducing adaptor family member 1): involved in, IEA
- TTBK1 (tau tubulin kinase 1): involved in, IEA
- TAFA3 (TAFA chemokine like family member 3): involved in, IBA

Identifier: GO:1903980
Synonyms: up regulation of microglial cell activation; up-regulation of microglial cell activation; upregulation of microglial cell activation
Parent terms: is a positive regulation of macrophage activation; is a positive regulation of neuroinflammatory response; is a regulation of microglial cell activation
Regulates: positively regulates microglial cell activation
